Phenotype: abnormal tooth color
Species: Rattus norvegicus
Database: Rat Genome Database, Mammalian Phenotype annotations
Description: anomaly in the color and shading of the teeth, which normally present in shades of white
Identifier: MP:0013129
Synonyms: abnormal tooth colour
Parent terms: is a abnormal tooth morphology
Child terms with annotated genes: abnormal incisor color (1)

Genes whose perturbation gives this phenotype (1):
- Cftr (CF transmembrane conductance regulator): PMID:24608905

Further genes annotated to more specific terms (1):
Nfe2l2
